Compound: pimecrolimus
Species: Homo sapiens
Database: DrugCentral

Targets (5):
- IL5 (interleukin 5): cytokine
- IFNG (interferon gamma): cytokine
- PPP3CC (protein phosphatase 3 catalytic subunit gamma): enzyme
- IL2 (interleukin 2): cytokine
- FKBP1A (FKBP prolyl isomerase 1A): inhibitor; mechanism of action; pKd 9; enzyme
